Organism: Homo sapiens
Source: DisGeNET, all sources
Class: Disease or Syndrome

Score 0.1 to 0.3 (1):
- AQP4 (aquaporin 4)

Score below 0.1, mostly text-mined (187):
EGFR, MOG, TSC1, KRIT1, IFNB1, MAPT, MBP, TSC2, APOE, MTOR, HLA-DRB1, IFNG, IL6, IL10, MTR, NOTCH3, PIK3CA, PIK3CB, PIK3CD, PIK3CG, SLC16A2, CDR3, SMUG1, CD274, RBM45,
BDNF, CASP3, CSF2, EPO, FOLH1, GH1, NEFL, SERPINB2, PLP1, EIF2AK2, TRBV20OR9-2, TNF, VEGFA, ERVK-6, ERVK-2, ERVK-12, ERVK-22, ERVK-11, ERVK-32, ASIC1, AGT, AHSG, AKT1, ALCAM, ALK,
ANGPT1, ARSA, ASL, AVP, PRDM1, BNC1, BRAF, TSPO, C3, CAV1, MS4A1, CD28, CD44, CD47, CEACAM5, CEACAM3, CEACAM7, CLU, CCR5, CSE1L, CSTB, CTLA4, CTNND1, CX3CR1, DDX3X,
DYNC1H1, DSP, S1PR1, EIF4EBP1, ELK3, ERBB2, ERBB3, F2, FKTN, FLT1, GAP43, GJA1, GNAQ, HIF1A, HLA-DQA1, HPRT1, HSPA4, TNC, ICAM1, IDH1, IDH2, IDUA, IGF1, IL1B, IL7,
IL15, IL17A, IL18, INS, KNG1, LAMC2, STMN1, LTA, MAOA, MFGE8, MELTF, MME, MTHFR, MX1, NPPC, NTF3, OSM, P2RX4, SERPINE1, PCNA, PECAM1, PLAT, PROC, PSG2, PSMD4,
PTGS2, REN, RHEB, RPS6, RPS27, CCL2, CCL16, CCL23, CXCL12, SELE, SLC12A3, SMS, SNCA, SOD1, STAT3, TMBIM6, TLR2, TP53, TPO, TTK, USF1, TUBA1A, IKBKG, TNFSF13, SQSTM1,
EIF2B5, ROCK2, BCAR1, CLOCK, IQCB1, MFN2, CASP8AP2, YAP1, CXCL13, TNFSF13B, CPLX2, TREX1, CRTC1, SIRT1, CABIN1, ERVW-1, TLR9, KRT20, BCAS3, TESC, PID1, MEG3, INAVA, EAF2, SLC19A3,
EBPL, IL33, RSS, MPEG1, C1QTNF9, TSPAN33, MIR132, MIR155, PLF, LINC01672, TMX2-CTNND1, RBM5-AS1

Disease: Lesion of brain
UMLS: C0221505
